Disease: multiple system atrophy
Species: Rattus norvegicus
Database: Rat Genome Database disease ontology annotations
Description: A syndrome complex composed of three conditions which represent clinical variants of the same disease process: STRIATONIGRAL DEGENERATION; SHY-DRAGER SYNDROME; and the sporadic form of OLIVOPONTOCEREBELLAR ATROPHIES. Clinical features include autonomic, cerebellar, and basal ganglia dysfunction. Pathologic examination reveals atrophy of the basal ganglia, cerebellum, pons, and medulla, with prominent loss of autonomic neurons in the brain stem and spinal cord. (From Adams et al., Principles of Neurology, 6th ed, p1076; Baillieres Clin Neurol 1997 Apr;6(1):187-204; Med Clin North Am 1999 Mar;83(2):381-92)
Identifier: DOID:4752
Synonyms: multiple system atrophies; multiple system atrophy syndrome; multisystem atrophies; multisystem atrophy; multisystemic atrophy
Parent terms: is a synucleinopathy; is a neurodegenerative disease; is a syndrome; is a movement disease; is a basal ganglia disease; is a Primary Dysautonomias
Child terms with annotated genes: striatal degeneration 2 (1); olivopontocerebellar atrophy (20); striatonigral degeneration (2); Shy-Drager Syndrome (2); Multiple System Atrophy (MSA) with Orthostatic Hypotension (1)
Evidence codes: ISO sequence orthology

Genes annotated directly (12):
- Slc1a1 (solute carrier family 1 member 1): ISO PMID:24304186
- Klk6 (kallikrein related-peptidase 6): ISO PMID:12928483
- Slc6a6 (solute carrier family 6 member 6): ISO PMID:24304186
- Snca (synuclein alpha): ISO PMID:9749615
- Coq2 (coenzyme Q2, polyprenyltransferase): ISO from CTD; ISO from ClinVar PMID:25741868
- Mt3 (metallothionein 3): ISO PMID:20039155
- Igf2 (insulin-like growth factor 2): severity, ISO PMID:20683839
- Fas (Fas cell surface death receptor): ISO PMID:23372841
- Mir96 (microRNA 96): ISO PMID:24304186
- Ambra1 (autophagy and beclin 1 regulator 1): ISO PMID:27875637
- Gdnf (glial cell derived neurotrophic factor): ISO PMID:22281106
- Mapt (microtubule-associated protein tau): ISO from ClinVar PMID:25741868

Further genes annotated to more specific terms (24):
Tbp Atxn2 Pomt2 Avp Atp5f1b Pdia3 Amer1 Tsen54 Nhsl2 Vac14 Atp2b3 Phka1 P4hb Nqo1 Rtl9 Atxn7 Aptx Nup62 Hyou1 Kmt2d Hspa5 Pde10a Hmox1 Hspa8
